Organism: Homo sapiens
Source: DSigDB
Evidence: PubChem bioassay activity

Targets (2):
- ATAD5 (ATPase family AAA domain containing 5): Potency 23.0999 uM
- MTOR (mechanistic target of rapamycin kinase): Potency 11.6681 uM

Compound: doxazosin
